MP_ABNORMAL_TOTAL_FAT_PAD_WEIGHT
Mus musculus, MSigDB 2026.2.Mm, Mammalian Phenotype Ontology

anomaly in average total weight of the fat pad compared to controls

Exact source: MP:0020130

Members (32):
Adipoq, Agr2, Alox5, Atf4, Bmal1, Ccl2, Chaserr, Eif3m, Foxp2, Fshr, G0s2, Gpat3, Il18, Jund, Lpl, Mecp2, Npy, Npy2r, Oca2, Pde10a, Plin1, Pparg, Prcp, Prox1, Ptgs2,
Rbl1, Rdh1, Sat1, Sln, Slurp2, Sprtn, Zfp217
